valyl-tRNA aminoacylation
Dictyostelium discoideum, Gene Ontology annotations

The process of coupling valine to valyl-tRNA, catalyzed by valyl-tRNA synthetase. The valyl-tRNA synthetase is a class-I synthetase. The activated amino acid is transferred to the 2'-OH group of a valine-accetping tRNA. The 2'-O-aminoacyl-tRNA will ultimately migrate to the 3' position via transesterification.

Identifier: GO:0006438
Parent terms: is a tRNA aminoacylation for protein translation
Aspect: biological process
Evidence codes: IBA biological aspect of ancestor; IEA electronic annotation; ISS sequence or structural similarity

Genes annotated directly (2):
- valS1 (valine-tRNA ligase): acts upstream of or within, ISS | involved in, IEA; IBA
- valS2 (valine-tRNA ligase): acts upstream of or within, ISS | involved in, IEA; IBA
